Organism: Candida tropicalis MYA-3404
Source: Gene Ontology annotations
Aspect: biological process
Evidence codes: IEA electronic annotation

Genes annotated directly (1):
- CTRG_04903 (uncharacterized protein): acts upstream of or within, IEA

Further genes annotated to more specific terms (1):
- PDC2 (Pdc2p)

GO term: regulation of sulfur metabolic process
Any process that modulates the frequency, rate or extent of the chemical reactions and pathways involving sulfur, the nonmetallic element sulfur or compounds that contain sulfur.
Identifier: GO:0042762
Synonyms: regulation of sulfur metabolism; regulation of sulphur metabolic process; regulation of sulphur metabolism
Parent terms: is a regulation of metabolic process
Regulates: regulates sulfur compound metabolic process
Child terms with annotated genes: regulation of thiamine biosynthetic process (1)
